# DLX6 (distal-less homeobox 6)

Organism: Homo sapiens
Source: ChEA3 tissue library, heart
Content: genes co-expressed with the factor in samples of this tissue

Co-expressed genes (300):
NEUROD1 PITX1 RPL23AP31 RSPO2 RP11-758I14.3 CCDC74BP1 GPR37L1 CIMIP2A HOXA13 TTC22 RNASEK-C17orf49 SH2D7 FSCN3 RSPH9 RPL37A CRH CATSPERH KMO RP11-341N2.5 RPL23AP61 B3GNT4 RP11-356M20.2 GTF2IRD1P1 MMACHC RPS19
DEGS2 APOC1P1 MED15P9 DDTL DLX5 CLDN10 RPS23 RP1-296G17.3 EME1 FOXQ1 DEFA6 HPCA ATP6V1C2 TFAP2A RPL10AP6 CAPN12 SLC19A1 AC009245.3 PROSER2 CTD-2192J16.22 CLDN22 MTATP8P1 CST4 CXCL14 RP11-290O12.1
CLUL1 NACA4P SST NKAIN4 B3GAT2 GPR87 S100Z RP11-468E2.2 RAD9A RPLP1 RPL23AP57 EIF5AL1 SNX22 C5orf63 P2RY11 C1orf56 DOC2A NAP1L1P3 AMZ2P1 RPL12P13 LRRC75A TREH CNTD1 RPS28 CLVS1
RPS2P7 HMGB1P5 DMRTA2 POU5F1B SLC30A8 ERN2 HPGD GS1-393G12.13 BRF2 CENPW MAGEA3 RPS27A RP11-179A10.2 GSTA3 RPL17-C18orf32 PCMTD1P7 ZBED2 GS1-309P15.4 CCDC152 FOXP3 P2RX5-TAX1BP3 CMTM7 TBCA RPL31P11 RPL23AP38
CLEC1B MCMDC2 GATC CABP7 CENATAC SYCE1L RPS14 LDLRAD2 GPR83 RP1-292B18.1 RPL38 RP11-312J18.5 PABPC3 SNRPB2 ATP12A TPM4P1 PRICKLE4 UNC93A SNRPF KLLN GRIN3B NUDT17 SDR16C5 CTSE TXNDC17
SEM1 TMEM92 S100A14 DMRT1 RPL34 PFDN4 RP11-38O23.4 EGFL8 RPSAP48 TMA7 XAGE2 ST13P12 FGF23 RP11-529J17.3 XCL1 NEUROD2 NOG PLAC8 PDZD7 PRAC1 RPS2P55 EGFL6 RP11-350G24.2 RPL36A GLCCI1
RPA3 OR7E35P PDGFA PCDH11Y TOMM20L SPAG8 TRMT112 CALY GCC1 RP11-561B11.2 TVP23A AGBL5 AP000568.2 ZNF736P9Y CD72 HOXD13 RPL31P63 RPS21 GPR62 BEX5 NR1I3 SYCP3 WNT16 RP11-112J1.1 OXGR1
PSMC1P10 EPSTI1 SNRPG NUCKS1P1 HOXD11 CTD-2062F14.2 SLC6A15 SNX6P1 NECTIN4 RPL35A DPPA3 RPS26 AL928654.7 PLD4 GGACT RNF39 CASKIN1 DPP10 RPL21P134 LYPD4 CTB-96E2.2 NSUN5P2 RPL37 RP11-435I10.4 DMRT3
ZNF428 DLX3 SRP14 RPL31 HMGN1P38 TMEM200B RPL41 RPS6P22 DAQB-143M3.10 COMMD6 RP11-804M7.1 RP11-366M4.1 PTRHD1 TMEM229A FAM133DP AC005795.1 CETN3 RBIS BOLA2 RP11-1099M24.7 POLR2E RP11-315D16.2 GATA3 PAGE4 BLOC1S4
CYRIB SUPT3H EIF2S2P3 PCDHA12 TNFSF15 PHYKPL AC133965.1 PET100 NSA2 XXBAC-BCX105D18.9 ECEL1P2 HOXA10 CCN6 NLRP8 RP5-928E24.4 CAMLG TMA16 FGF20 SUMO2 TMEM79 FIMP1 CNFN ARID3A NODAL RP11-253E3.1
SLC5A2 TNIP3 CNIH4 CYB5A GSTA2 RP1-190J20.2 C1D TMEM184A PPT2-EGFL8 RP11-367E12.4 IL18BP XKR6 LSM8 H3-5 RUMY4 DRC12 CELF4 HOXC11 SOWAHA SPDYA SLC4A5 CCNI2 LMX1A RPL27A MARVELD2
RP11-49K24.6 PKIB RP11-113I24.1 SETD6 HSH2D PTCD1 COX7A2L NCR1 SERF1A PIN4 SELENOH TSEN34 PRSS16 ARSG PHLDA2 BCL11B NSUN5 METTL5 EEF1A1P25 TFPI2 TSPAN6 ARG2 SCML2P1 CISD2 SERP1
